# cleavage furrow ingression

Organism: Sus scrofa
Source: Gene Ontology annotations
Aspect: biological process
Evidence codes: IEA electronic annotation

Advancement of the cleavage furrow from the outside of the cell inward towards the center of the cell. The cleavage furrow acts as a 'purse string' which draws tight to separate daughter cells during cytokinesis and partition the cytoplasm between the two daughter cells. The furrow ingresses until a cytoplasmic bridge is formed.

Genes annotated directly (1):
- ALKBH4 (alkB homolog 4, lysine demethylase): involved in, IEA

Further genes annotated to more specific terms (1):
ARF1

Identifier: GO:0036090
Synonyms: cleavage furrow contraction
Parent terms: is a cytokinetic process; is a plasma membrane invagination; part of cytoskeleton-dependent cytokinesis
Child terms with annotated genes: mitotic cleavage furrow ingression (1)
